GO term: positive regulation of mitotic sister chromatid arm separation
Species: Schizosaccharomyces pombe
Database: Gene Ontology annotations
Description: Any process that activates or increases the frequency, rate or extent of mitotic sister chromatid arm separation.
Identifier: GO:1905824
Synonyms: up regulation of mitotic sister chromatid arm separation; up-regulation of mitotic sister chromatid arm separation; upregulation of mitotic sister chromatid arm separation
Parent terms: is a positive regulation of mitotic sister chromatid separation; is a regulation of mitotic sister chromatid arm separation
Regulates: positively regulates mitotic sister chromatid arm separation
Aspect: biological process
Evidence codes: IMP mutant phenotype

Genes annotated directly (1):
- ark1 (aurora kinase): involved in, IMP PMID:25778919
